# spinocerebellar ataxia 29

Organism: Homo sapiens
Source: Rat Genome Database disease ontology annotations
Evidence codes: EXP inferred from experiment; IAGP association of genotype and phenotype

An autosomal dominant cerebellar ataxia that is characterized by progressive ataxia, intellectual disability, dysarthria and ophthalmoplegia, and has material basis in mutation in the ITPR1 gene.

Genes annotated directly (1):
- ITPR1 (inositol 1,4,5-trisphosphate receptor type 1): EXP from CTD PMID:22986007; IAGP from ClinVar; IAGP from OMIM; 8 more

Identifier: DOID:0050978
Synonyms: ACV; aplasia of cerebellar vermis; CEREBELLAR ATAXIA, CONGENITAL NONPROGRESSIVE, AUTOSOMAL DOMINANT; cerebellar ataxia, early-onset, nonprogressive; cerebellar vermis aplasia; CNPCA
Parent terms: is a autosomal dominant cerebellar ataxia
